Organism: Homo sapiens
Source: Enrichr library Rare Diseases AutoRIF Gene Lists
Set type: genes associated with a disease
Resource: https://amp.pharm.mssm.edu/geneshot/

Genes (106):
- ABO (ABO, alpha 1-3-N-acetylgalactosaminyltransferase and alpha 1-3-galactosyltransferase)
- ACD (ACD shelterin complex subunit and telomerase recruitment factor)
- ACTB (actin beta)
- ACTG1 (actin gamma 1)
- ADAMTSL4 (ADAMTS like 4)
- ALG2 (ALG2 alpha-1,3/1,6-mannosyltransferase)
- ANG (angiogenin)
- ARC (activity regulated cytoskeleton associated protein)
- ARSA (arylsulfatase A)
- ASPH (aspartate beta-hydroxylase)
- ASS1 (argininosuccinate synthase 1)
- B3GALT6 (beta-1,3-galactosyltransferase 6)
- B3GAT3 (beta-1,3-glucuronyltransferase 3)
- B4GALT7 (beta-1,4-galactosyltransferase 7)
- BCOR (BCL6 corepressor)
- BCR (BCR activator of RhoGEF and GTPase)
- BID (BH3 interacting domain death agonist)
- BMPR1A (bone morphogenetic protein receptor type 1A)
- BOLL (boule RNA binding protein)
- C3 (complement C3)
- C5 (complement C5)
- CAD (carbamoyl-phosphate synthetase 2, aspartate transcarbamylase, and dihydroorotase)
- CD40 (CD40 molecule)
- CFP (complement factor properdin)
- CHAT (choline O-acetyltransferase)
- CHD7 (chromodomain helicase DNA binding protein 7)
- CKAP4 (cytoskeleton associated protein 4)
- CRHR1 (corticotropin releasing hormone receptor 1)
- CRIM1 (cysteine rich transmembrane BMP regulator 1)
- CRX (cone-rod homeobox)
- CRYAA (crystallin alpha A)
- CRYBB1 (crystallin beta B1)
- CRYBB2 (crystallin beta B2)
- CRYGC (crystallin gamma C)
- CRYGD (crystallin gamma D)
- DBH (dopamine beta-hydroxylase)
- ECD (ecdysoneless cell cycle regulator)
- ERG (ETS transcription factor ERG)
- EYA2 (EYA transcriptional coactivator and phosphatase 2)
- FAS (Fas cell surface death receptor)
- FBN1 (fibrillin 1)
- FBN2 (fibrillin 2)
- FGFR2 (fibroblast growth factor receptor 2)
- FGFR3 (fibroblast growth factor receptor 3)
- FOXC1 (forkhead box C1)
- FOXE3 (forkhead box E3)
- FOXF1 (forkhead box F1)
- FRY (FRY microtubule binding protein)
- GAL (galanin and GMAP prepropeptide)
- GFAP (glial fibrillary acidic protein)
- HESX1 (HESX homeobox 1)
- HMX1 (H6 family homeobox 1)
- IGBP1 (immunoglobulin binding protein 1)
- IL17C (interleukin 17C)
- IL17RA (interleukin 17 receptor A)
- ITSN1 (intersectin 1)
- LHX4 (LIM homeobox 4)
- MAF (MAF bZIP transcription factor)
- MAFF (MAF bZIP transcription factor F)
- MAL (mal, T cell differentiation protein (MAL blood group))
- MAPT (microtubule associated protein tau)
- MID1 (midline 1)
- MSX1 (msh homeobox 1)
- MSX2 (msh homeobox 2)
- MTOR (mechanistic target of rapamycin kinase)
- NAA10 (N-alpha-acetyltransferase 10, NatA catalytic subunit)
- NDP (norrin cystine knot growth factor NDP)
- OTX2 (orthodenticle homeobox 2)
- PAM (peptidylglycine alpha-amidating monooxygenase)
- PAX2 (paired box 2)
- PAX6 (paired box 6)
- PAX9 (paired box 9)
- PKD2 (polycystin 2, transient receptor potential cation channel)
- POLE (DNA polymerase epsilon, catalytic subunit)
- POR (cytochrome p450 oxidoreductase)
- PORCN (porcupine O-acyltransferase)
- PQBP1 (polyglutamine binding protein 1)
- PTER (phosphotriesterase related)
- PUF60 (poly(U) binding splicing factor 60)
- RBP4 (retinol binding protein 4)
- RET (ret proto-oncogene)
- RPE (ribulose-5-phosphate-3-epimerase)
- SALL1 (spalt like transcription factor 1)
- SALL2 (spalt like transcription factor 2)
- SH3PXD2B (SH3 and PX domains 2B)
- SHH (sonic hedgehog signaling molecule)
- SIL1 (SIL1 nucleotide exchange factor)
- SMS (spermine synthase)
- SOX2 (SRY-box transcription factor 2)
- SRD5A3 (steroid 5 alpha-reductase 3)
- SRY (sex determining region Y)
- STAR (steroidogenic acute regulatory protein)
- TBX1 (T-box transcription factor 1)
- TENM3 (teneurin transmembrane protein 3)
- TFAP2A (transcription factor AP-2 alpha)
- TFAP2C (transcription factor AP-2 gamma)
- TP63 (tumor protein p63)
- TRIO (trio Rho guanine nucleotide exchange factor)
- VIT (vitrin)
- WT1 (WT1 transcription factor)
- XYLT1 (xylosyltransferase 1)
- XYLT2 (xylosyltransferase 2)
- YAP1 (Yes1 associated transcriptional regulator)
- ZEB2 (zinc finger E-box binding homeobox 2)
- ZIC2 (Zic family zinc finger 2)
- ZIC5 (Zic family zinc finger 5)

Gene list: Coloboma of iris
